Gene list: absent adrenal gland
Species: Mus musculus (genes given as human orthologs)
Database: Harmonizome dataset MPO Gene-Phenotype Associations
Description: absence of the pair of endocrine glands located above the kidney that are responsible for steroid hormone secretion from the cortex and neurotransmitter (such as epinephrine and norepinephrine) secretion from the medulla (Mammalian Phenotype Ontology, MP_0005313)
Link: http://www.informatics.jax.org/searches/Phat.cgi?id=MP:0005313
Set type: phenotype
Association: gene-phenotype associations from phenotyping studies of knockout mice
Measurement: association by various assays depending on phenotype

Genes (8):
AIRE, CITED2, GLI3, NR5A1, OSR1, PBX1, POMC, WT1
